immunodeficiency with hyper IgM type 5
Xenopus tropicalis, Alliance of Genome Resources disease annotations

A hyper IgM syndrome that is characterized by normal or increased serum IgM concentrations associated with low or absent serum IgG, IgA, and IgE concentrations, indicating a defect in the class-switch recombination (CSR) process that has material basis in homozygous or compound heterozygous mutation in the UNG gene on chromosome 12q23-q24.1.

Identifier: DOID:0060759
Synonyms: HIGM5; HIGM5 syndrome; hyper IgM immunodeficiency syndrome type 5; hyper-IgM syndrome 5; hyper-IgM syndrome due to UNG deficiency; hyper-IgM syndrome due to uracil N-glycosylase
Parent terms: is a autosomal recessive disease; is a hyper IgM syndrome; is a Hypergammaglobulinemia
Evidence codes: IEA electronic annotation

Associated genes (1):
- ung (uracil DNA glycosylase): implicated via orthology, IEA based on UNG (Hsa)
